# negative regulation of receptor catabolic process

Organism: Mus musculus
Source: Gene Ontology annotations
Aspect: biological process
Evidence codes: IEA electronic annotation; ISO sequence orthology

Any process that stops, prevents or reduces the frequency, rate or extent of receptor catabolic process.

Genes annotated directly (1):
- Mtmr2 (myotubularin related protein 2): involved in, ISO; IEA

Further genes annotated to more specific terms (3):
Anxa2 Pcsk5 Furin

Identifier: GO:2000645
Synonyms: negative regulation of receptor breakdown; negative regulation of receptor catabolism; negative regulation of receptor degradation
Parent terms: is a negative regulation of catabolic process; is a negative regulation of macromolecule metabolic process; is a regulation of receptor catabolic process
Regulates: negatively regulates receptor catabolic process
Child terms with annotated genes: negative regulation of low-density lipoprotein particle receptor catabolic process (3)
